Organism: Homo sapiens
Source: DSigDB
Evidence: ChEMBL activity

Targets (4):
- CYP1A2 (cytochrome P450 family 1 subfamily A member 2)
- CYP2C19 (cytochrome P450 family 2 subfamily C member 19)
- CYP3A4 (cytochrome P450 family 3 subfamily A member 4)
- CYP2C9 (cytochrome P450 family 2 subfamily C member 9)

Compound: Conquinine
